# immunological synapse

Organism: Danio rerio
Source: Gene Ontology annotations
Aspect: cellular component
Evidence codes: IDA direct assay

An area of close contact between a lymphocyte (T-, B-, or natural killer cell) and a target cell formed through the clustering of particular signaling and adhesion molecules and their associated membrane rafts on both the lymphocyte and the target cell and facilitating activation of the lymphocyte, transfer of membrane from the target cell to the lymphocyte, and in some situations killing of the target cell through release of secretory granules and/or death-pathway ligand-receptor interaction.

Genes annotated directly (1):
- prkcq (protein kinase C, theta): located in, IDA PMID:30408601

Identifier: GO:0001772
Synonyms: supramolecular activation cluster
Parent terms: is a cellular anatomical structure; part of plasma membrane
